GOBP_CARBOHYDRATE_METABOLIC_PROCESS
Mus musculus, MSigDB 2026.2.Mm, GO biological process

carbohydrate metabolic process

Exact source: GO:0005975

Members (580):
4930402F06Rik 4930568D16Rik A3galt2 Abo Acacb Acadm Actn3 Adcy10 Adcyap1r1 Adipoq Adipor1 Adora2b Adpgk Adra1b Adrb1 Agl Akr1a1 Akr1b1 Akt1 Akt2 Aldh1a1 Aldh1a7 Aldoa Aldoart2 Aldob
Aldoc Amy1 Amy2a1 Amy2a5 Angptl3 Ap2a1 Apod App Arl2 Arnt Arpp19 Arrb1 Atf3 Atf4 Atg12 Atg2a Atg2b Atg3 Atp1a2 Atp1a3 Avpr1b B3galnt1 B3galt1 B3galt2 B3gat1
B3gat2 B3gat3 B4galt1 B4galt2 B4galt3 B4galt4 B4galt5 B4galt6 B4galt7 Bad Bckdk Bcl2l13 Blvra Bola3 Bpgm Brat1 C1qtnf1 C1qtnf12 C1qtnf2 C1qtnf3 Car5a Cartpt Casd1 Cbfa2t3 Cbr2
Cd101 Cd244a Cd36 Chi3l1 Chia1 Chid1 Chil3 Chil4 Chil5 Chil6 Chit1 Chst1 Chst10 Chst11 Chst12 Chst13 Chst14 Chst15 Chst2 Chst3 Chst4 Chst5 Chst7 Chst8 Chst9
Clk2 Clstn3 Cltc Col6a1 Comt Coq2 Coq3 Cpt1a Creb1 Crtc2 Cry1 Cs Csl Ctbs Ctdspl2 D2hgdh Dcxr Ddb1 Ddit4 Dgat2 Dgkq Dhdh Dyrk2 Dysf Edem1
Edem2 Edem3 Egf Eif6 Eno1 Eno2 Eno3 Eno4 Enpp1 Ep300 Epm2a Epm2aip1 Erfe Ero1a Errfi1 Esrrb Ext1 Ext2 Fabp1 Fabp5 Fam3a Fbn1 Fbn2 Fbp1 Fbp2
Fcsk Fggy Fgl1 Fkrp Flcn Foxk1 Foxk2 Foxo1 Fpgt Fuca1 Fuca2 Fuom Fut1 Fut2 Fut4 Fut9 G6pc1 G6pc2 G6pc3 G6pd2 G6pdx Gaa Gabarapl1 Gale Galk1
Galk2 Galm Galnt3 Galt Ganab Ganc Gapdh Gapdhrt Gapdhrt2 Gapdhs Gba2 Gbe1 Gbgt1 Gcg Gck Gclc Gdf2 Gdpgp1 Gfpt1 Ggta1 Git1 Gk Gk2 Gk5 Gla
Glb1 Glb1l Glb1l2 Glb1l3 Glt6d1 Glyctk Gm1110 Gm2a Gnb3 Gnmt Gnpda1 Gnpda2 Gnptab Gnptg Got1 Gpd1 Gpd1l Gpd2 Gper1 Gpi1 Gpld1 Gpr87 Gpt Gpt2 Grb10
Grk2 Gsk3b Gsto1 Gsto2 Gulo Gusb Gyg1 Gykl1 Gys1 Gys2 H6pd Has1 Has2 Has3 Hdac4 Hectd4 Hexa Hexb Hexd Hif1a Hk1 Hk2 Hk3 Hkdc1 Hmgb1
Hnf4a Hsd11b1 Hsd17b14 Hspa12a Htr2a Hyal1 Hyal2 Hyal3 Hyal4 Hyal5 Hyal6 Idnk Idua Ier3 Ifng Igf1 Igf2 Igfbp3 Igfbp4 Il3 Il6 Il6st Inpp5k Inppl1 Ins1
Ins2 Insr Irs1 Irs2 Jmjd8 Kat2a Kat2b Kbtbd2 Kcnj11 Kcnq1 Khk Kl Klb Lalba Lancl1 Lancl2 Lancl3 Lcmt1 Lct Lctl Lep Lepr Lhcgr Lipa Lrp5
Man1a Man1a2 Man1b1 Man1c1 Man2a1 Man2a2 Man2b1 Man2b2 Man2c1 Manba Mapk14 Mas1 Mdh1 Mdh2 Mfsd8 Mgam Mgat1 Mgat2 Mir143 Mir1a-1 Mir1a-2 Mir423 Mlst8 Mlxipl Mlycd
Mogs Mpdu1 Mpi Mst1 Mtch2 Mtcl2 Mtor Mttp Mup1 Mup11 Mup2 Mup3 Mup4 Mup5 Myc Myh9 Myof Myog Myorg Naga Nans Ncoa2 Ncor1 Ndst1 Neu1
Neu2 Neu3 Neu4 Nfe2l1 Nfkb1 Nhlrc1 Nisch Nkx1-1 Nln Nnmt Npc1 Npy1r Nr0b1 Nr1d1 Nr1h4 Nr3c1 Ntsr1 Nudt5 Nupr1 Oas1a Oas1c Oas1d Oas1e Oas1f Oas1h
Obp2a Ogt Oma1 Onecut1 Oprm1 Otog Otogl Ovgp1 P2rx7 P2ry1 P2ry6 Parg Parp1 Pask Pcdh12 Pck1 Pck2 Pcx Pdgfb Pdk1 Pdk2 Pdk3 Pdk4 Pdx1 Per2
Pfkfb1 Pfkfb2 Pfkfb3 Pfkfb4 Pfkl Pfkm Pfkp Pgam1 Pgam2 Pgd Pgf Pgghg Pgk1 Pgk2 Pgls Pgm1 Pgm2 Pgm2l1 Pgm3 Pgm5 Pgp Phka1 Phka2 Phkb Phkg1
Phkg2 Pik3ca Pik3r1 Pklr Pkm Plcd1 Plek Pmaip1 Pmm1 Pmm2 Pofut1 Pomc Pomk Pou1f1 Ppara Ppargc1a Ppp1ca Ppp1cb Ppp1r3a Ppp1r3b Ppp1r3c Ppp1r3d Ppp1r3e Ppp1r3f Ppp1r3g
Ppp2ca Ppp4r3a Ppp4r3b Prkaa1 Prkaa2 Prkaca Prkag1 Prkag2 Prkag3 Prkg1 Prxl2c Psen1 Ptafr Ptger4 Ptges3 Pth Pth1r Ptpn2 Pygb Pygl Pygm Ran Ranbp2 Rasl2-9 Rb1cc1
Rbks Rbp4 Renbp Rgn Rora Rorc Rpe Rpia Rptor Scarb2 Scp2 Sds Sec1 Selenon Serp1 Serpina12 Sesn2 Shpk Siae Sik1 Sirt1 Sirt6 Sirt7 Sis Slc23a2
Slc25a10 Slc25a11 Slc25a12 Slc25a13 Slc2a6 Slc2a8 Slc35b4 Slc37a4 Slc39a14 Slc3a1 Slc3a2 Slc45a3 Slc4a1 Slc4a4 Smpd3 Snca Snord32a Snord33 Snord34 Snord35a Sorbs1 Sord Spam1 Spata20 Src
St3gal2 St3gal4 St6gal2 St6galnac1 St6galnac3 St6galnac4 St6galnac5 St6galnac6 St8sia1 St8sia2 St8sia3 St8sia4 St8sia5 St8sia6 Stat3 Stbd1 Stk11 Stk40 Supt20 Taldo1 Tcf7l2 Tfap2b Tff3 Tgfb1 Tigar
Tkfc Tnf Tox4 Tpi1 Treh Trex1 Trim63 Trp53 Uchl1 Ucp2 Ugp2 Usf1 Usp7 Uxs1 Wdr45 Wdr45b Wdr5 Wdtc1 Wipi1 Wipi2 Xpc Xpo4 Xylb Yap1 Ydjc
Zbtb20 Zbtb7a Zfp692 Zfp92 Zmpste24
